Disease: red color blindness
Species: Rattus norvegicus
Database: Alliance of Genome Resources disease annotations
Identifier: DOID:13910
Synonyms: CBP; partial colorblindness, protan series; protan defect; protanopia
Parent terms: is a color blindness
Evidence codes: IEA electronic annotation

Associated genes (1):
- Opn1mw (opsin 1, medium wave sensitive): implicated via orthology, IEA based on OPN1LW (Hsa)
